Experiment (factor, PMID, method, cell type, species): ZNF263 19887448 CHIPSEQ K562 HUMAN
Species: Homo sapiens
Database: ChEA3, literature ChIP-seq library
Content: genes bound by the factor in one published ChIP-seq study

Putative targets (71):
ACACB, ANKRD9, APLP2, ASPH, ATP6V1B1, BOLA3, CACNB3, CAPRIN1, CDK6, CGGBP1, CSAD, CYB561, DGCR6, DHRS2, DNAJB6, DUSP5, DYNLT1, EBI3, EID2, EIF2S2, ELAC2, ELAPOR1, ENG, FAM234A, FOXA1,
GDF15, GPBP1L1, GPER1, H3-3B, HACL1, IL27RA, ITGB4, ITPKA, KIF1B, KLF4, KRT10, LAMA1, LAMA5, LMBR1, METTL5, MKRN1, MRPL36, MYL5, MYOM1, NFIX, OAF, PCNX1, PCSK9, PLAAT3, PLCD3,
PMP22, PMS2P3, POP7, PPIH, PRSS21, PTPRF, PURB, RALY, RBM15, RGS10, SCAMP1, SIPA1, SLC3A2, SLC7A5, SNAPC2, SQLE, SUPT3H, TFRC, TRAK1, TXLNA, WDR54
